Uptake Of Dietary Cobalamins Into Enterocytes R-HSA-9758881
Homo sapiens, Enrichr library Reactome 2022

Set type: genes taking part in a curated pathway
Resource: https://reactome.org/download-data

Genes (10):
- PRSS58 (serine protease 58)
- LMBRD1 (LMBR1 domain containing 1)
- AMN (amnion associated transmembrane protein)
- CUBN (cubilin)
- ABCD4 (ATP binding cassette subfamily D member 4)
- CTRB2 (chymotrypsinogen B2)
- TCN1 (transcobalamin 1)
- PRSS3 (serine protease 3)
- CBLIF (cobalamin binding intrinsic factor)
- CTRB1 (chymotrypsinogen B1)
